Relations of Homo sapiens ITGA3 in curated interaction databases, through Pathway Commons

ITGA3 interacts with ABI1 (IntAct/BioGRID) [PMID 31980649]; ADAM10 (IntAct) [PMID 26686862]; ADAM9 (HPRD) [PMID 15361064]; BIN1 (BioGRID/HPRD) [PMID 10094488]; BRD2 (BioGRID) [PMID 31753913]; BSG (HPRD) [PMID 9360995]; C1orf54 (BioGRID) [PMID 33961781]; CA9 (BioGRID) [PMID 28692057]; CALR (BioGRID/HPRD) [PMID 8006073]; CD151 (IntAct/BioGRID/HPRD) [PMID 10734060, 10811835, 14557253, 14676841, 22495828, 33961781]; CD160 (BioGRID) [PMID 33961781]; CD63 (HPRD) [PMID 9360995]; CD81 (HPRD) [PMID 9360995]; CD82 (HPRD) [PMID 8757325]; CD9 (BIND/IntAct/BioGRID/HPRD) [PMID 9812906, 9813091, 10065872, 10694273, 26686862]; CFTR (IntAct/BioGRID) [PMID 26618866, 29924966]; CTBP1 (IntAct) [PMID 31041561]; ELK4 (IntAct/BioGRID) [PMID 31980649]; EPHA2 (BioGRID) [PMID 23874206]; EZH2 (BioGRID) [PMID 36517590]; FBXO6 (BioGRID) [PMID 22268729, 32409323]; FHL2 (IntAct/DIP/BioGRID/HPRD) [PMID 10906324]; FN1 (BioGRID/HPRD) [PMID 7681433, 9733622]; FYN (IntAct/BioGRID) [PMID 31980649]; GPC1 (BioGRID) [PMID 27576135].
ITGA3 interacts with HPS5 (HPRD) [PMID 10094488]; HRAS (BioGRID) [PMID 30639242]; HSPD1 (HPRD) [PMID 11888933]; ITGB1 (BIND/IntAct/BioGRID/HPRD) [PMID 3546305, 9360995, 10684262, 10694273, 10811835, 11358957 and 6 more]; ITGB4 (BioGRID) [PMID 16878156]; ITGB5 (BioGRID) [PMID 16878156]; LAMA4 (HPRD) [PMID 12445830]; LAMP1 (IntAct/BioGRID) [PMID 29568061]; LGALS1 (IntAct/BioGRID) [PMID 30021884, 33961781]; LGALS8 (IntAct/BioGRID/HPRD) [PMID 10852818, 26186194, 28514442, 33961781]; LINC00632 (BioGRID) [PMID 36527092]; MAP2K1 (IntAct/BioGRID) [PMID 31980649]; NR3C1 (BioGRID) [PMID 31182584]; PDIA3 (IntAct/BioGRID) [PMID 17170699]; PEBP1 (IntAct/BioGRID) [PMID 31980649]; PI4KA (HPRD) [PMID 9360995]; RAB5A (IntAct/BioGRID) [PMID 31980649]; RABIF (BioGRID/HPRD) [PMID 10094488]; RAC1 (BioGRID) [PMID 31871319]; RAC3 (BioGRID) [PMID 31871319]; RAD18 (BioGRID) [PMID 27377895]; RHOB (BioGRID) [PMID 31871319]; RIGI (BioGRID) [PMID 32513696]; RNF4 (BioGRID) [PMID 29180619]; SCGB1D1 (IntAct/BioGRID) [PMID 28514442, 33961781].
ITGA3 interacts with SCGB2A2 (BioGRID) [PMID 33961781]; SFTPC (BioGRID) [PMID 33961781]; SH3GL3 (IntAct/BioGRID) [PMID 31980649]; SH3KBP1 (IntAct/BioGRID) [PMID 31980649]; SMAD4 (BioGRID) [PMID 31932471]; TGM2 (BioGRID/HPRD) [PMID 10684262, 11278623]; TGOLN2 (BioGRID) [PMID 35696571]; THBS1 (HPRD) [PMID 11358957]; TIMP2 (BIND/HPRD) [PMID 12887919]; TMEM106B (BioGRID) [PMID 33545068]; TOP3B (BioGRID) [PMID 35748872]; TRIM67 (BioGRID) [PMID 36215168]; TSPAN12 (IntAct) [PMID 19587294]; TSPAN14 (IntAct) [PMID 26686862]; TSPAN15 (IntAct) [PMID 26686862]; TSPAN4 (BioGRID/HPRD) [PMID 9360996]; TSPAN5 (IntAct) [PMID 26686862]; TSPAN7 (HPRD) [PMID 11387256]; VHL (BioGRID) [PMID 18523483].
ITGA3 is in a complex with BSG (CORUM) [PMID 9360995]; CD151 (CORUM) [PMID 10811835]; CD63 (CORUM) [PMID 9360995]; CSPG4 (CORUM) [PMID 15181153]; ITGB1 (IntAct/CORUM) [PMID 3546305, 9360995, 10811835, 11358957, 12297042, 14681455 and 2 more]; LGALS3 (CORUM) [PMID 15181153]; THBS1 (CORUM) [PMID 11358957].